CAT8 (DNA-binding transcription factor CAT8)
Saccharomyces cerevisiae, TFLink, small- and large-scale evidence

Targets (161):
YME1, FDH1, TIM17, GAP1, IDH1, DON1, ADH2, PRO3, BAT1, PGI1, CWC23, JEN1, URA4, ADY2, NUR1, RGI1, MET17, SHR5, ALD3, SPG1, HMF1, MRPL50, ITT1, GDH2, FOX2,
PTR2, ESL2, ODC1, LEU1, HHF1, BAR1, PTK1, SAP4, MF(ALPHA)2, FBP1, DOC1, HNM1, MSS51, MEK1, ARP7, PHO5, ATO3, LPX1, FAS2, LAM4, MSC6, RRT13, CTR1, DLD1, ADK2,
PBI2, ARO10, TIP20, AGA2, RPL43B, ARO9, IDP2, IBA57, POX1, ISU2, SWH1, YSP3, RIB4, MDH2, GAS2, URA1, MRPL8, SOR1, ATO2, REG2, ACS1, TIF6, UTR2, ALD4, SFC1,
TPK3, JNM1, LEU2, PRM4, AAC3, RKI1, STE6, NEM1, TPK1, AIM17, HTB1, INO1, PET123, MTC3, SAM2, ALD6, SDH1, CIT3, CTA1, TIP1, TPK2, MNP1, MFA1, AHA1, TPP1,
MIC60, SNZ2, FUM1, STE2, RAP1, ICL1, PES4, AGC1, TSL1, STL1, YBT1, HEH2, MDH3, POT1, YAT2, RRN11, PUT4, RNH203, VPS54, OM14, SAG1, DCP2, HAP4, PCK1, OAC1,
CAT2, STE3, HXT5, YAT1, MATALPHA1, MLS1, CWP1, DAL81, CIT2, COA4, MCT1, RGI2, HMLALPHA1, TIM50, EPL1, CRC1, BCY1, ATP2, SDL1, MEF1, RSC1, HMS2, PGK1, TUF1, VMA13,
AGA1, FUS3, CYB2, DIC1, SIP4, MF(ALPHA)1, SWI5, TOS4, KNH1, ACH1, OSW7
